Pathway: tioguanine pharmacokinetics pathway
Species: Homo sapiens
Database: Rat Genome Database Pathway Ontology annotations
Description: The pathway of processing - absorption, distribution, metabolism or elimination - of tioguanine. Genetic variations can result in changes in the availability of the drug.
Identifier: PW:0002393
Parent terms: is a tioguanine drug pathway
Evidence codes: EXP inferred from experiment

Genes annotated directly (1):
- HPRT1 (hypoxanthine phosphoribosyltransferase 1): EXP from SMPDB
